# REACTOME_HS_GAG_DEGRADATION

Organism: Mus musculus
Source: MSigDB 2026.2.Mm, Reactome pathways

HS-GAG degradation

Members (19):
Agrn, Ctsl, Gpc1, Gpc2, Gpc3, Gpc4, Gpc5, Gpc6, Hgsnat, Hpse, Hpse2, Ids, Idua, Naglu, Sdc1, Sdc2, Sdc3, Sdc4, Sgsh

Exact source: R-MMU-2024096
